Disease: 46,XY sex reversal 2
Species: Rattus norvegicus
Database: Rat Genome Database disease ontology annotations
Description: A 46 XY sex reversal characterized by an XY karyotype, phenotypically female genitalia and failure to develop secondary sexual characteristics at puberty including menstruation that has material basis in hemizygous duplication of the NR0B1 gene on chromosome Xp21.2.
Identifier: DOID:0111777
Synonyms: 46XY sex reversal 2, dosage-sensitive; 46,XY sex reversal, DAX1-related; dosage-sensitive sex reversal; DSS; SRXY2
Parent terms: is a X-linked monogenic disease; is a 46,XY complete gonadal dysgenesis
Evidence codes: ISO sequence orthology

Genes annotated directly (1):
- Nr0b1 (nuclear receptor subfamily 0, group B, member 1): ISO from CTD; ISO from OMIM; ISO from ClinVar PMID:10210708
